GO term: positive regulation of mitochondrial depolarization
Species: Mus musculus
Database: Gene Ontology annotations
Description: Any process that activates, maintains or increases the frequency, rate or extent of the change in the membrane potential of the mitochondria from negative to positive.
Identifier: GO:0051901
Synonyms: up regulation of mitochondrial depolarization; up-regulation of mitochondrial depolarization; upregulation of mitochondrial depolarization
Parent terms: is a regulation of mitochondrial depolarization; is a positive regulation of membrane depolarization
Regulates: positively regulates mitochondrial depolarization
Aspect: biological process
Evidence codes: IBA biological aspect of ancestor; IEA electronic annotation; IMP mutant phenotype; ISO sequence orthology; ISS sequence or structural similarity

Genes annotated directly (7):
- Alox12 (arachidonate 12-lipoxygenase): involved in, ISO; IEA
- Dcn (decorin): acts upstream of or within, ISO
- Kdr (kinase insert domain protein receptor): acts upstream of or within, ISO
- Mllt11 (myeloid/lymphoid or mixed-lineage leukemia; translocated to, 11): involved in, ISS; IBA; IEA; ISO
- Myoc (myocilin): involved in, ISS; IEA; ISO
- P2rx7 (purinergic receptor P2X, ligand-gated ion channel, 7): acts upstream of or within, IMP (positively regulates mitochondrial depolarization) PMID:16198349
- Tspo (translocator protein): involved in, ISO; IEA

Genes annotated directly: involved in, ISO (4):
- Parp1 (poly (ADP-ribose) polymerase family, member 1)
- Oga (O-GlcNAcase)
- Rack1 (receptor for activated C kinase 1)
- Adcy10 (adenylate cyclase 10)
